# hepatoma ascites cell

Organism: Homo sapiens
Source: Harmonizome dataset TISSUES Text-mining Tissue Protein Expression Evidence Scores
Set type: tissue
Association: protein-tissue associations from automated text-mining of biomedical literature
Measurement: association by text-mining

Genes (28):
CSNK2B, NUCLEOLIN, HK1, ADSS2, NPM1, CSN1S1, LPO, RER1, FES, PPP2CA, HNRNPDL, HNRNPC, DNASE1, GDF15, RNASEH2A, MGAT5, AOPEP, LGALS7, POR, GSTM2, ALK, FTL, FTH1, HMGB3, TXN,
PYGB, PYGL, PYGM
